Organism: Homo sapiens
Source: ChEA3, ARCHS4 co-expression library
Content: the 300 genes whose expression follows the factor's most closely across public RNA-seq samples

Co-expressed genes (300):
RAB5CP1, CA5A, ZBTB8B, NANOG, ZNF713, ADGRD2, ZNF850, WARS2P1, PKD1L2, TMEM266, PCDHA9, ZNF716, TCF23, FAM120A, VN1R79P, SPATA21, ZBTB3, ZNF793, GLB1L3, MRPS17P1, IZUMO2, MINK1, TSLIG3C, TMEM105, FAM221A,
AP4S1, TRIM73, HCAR1, ZNF556, PRAC2, ZNF891, ZNF665, DRAXIN, NUCB1, LINC02210, OLA1P3, ZBTB8A, TLN1, NPFFR1, ARF3, RPS6P20, UPF1, GANAB, RBM22P2, OR7D2, ZFP42, KIR3DX1, ATP1A4, GTF2IRD2, CATSPERG,
CYP27C1, PPP1R9B, ISY1-RAB43, ZNF785, PDCD6IPP2, PRR19, ZNF774, ZNF431, RAD23B, MYH9, TLCD2, LAMP1, USHBP1, MORN3, INPPL1, ZNF8, SZRD1, ATXN7L3, LRRC59, PICALM, ZNF674, KIF6, MTCYBP10, PGBD4, AMD1P4,
NFE2L1, ZNF99, FAM227A, RPAIN, NUGGC, BLTP2, CHMP4B, CNR2, VASH2, TAOK2, ZNF320, RAB35, NIBAN2, ZNF554, RHBG, GTF2IP7, C5AR2, CFAP92, CCNB3P1, ATP1A1, CENPB, DAND5, ACTR2, PAAF1, ZNF506,
WDR1, FAAP24, MGAT4B, HDGF, RDH13, PABIR3, KCTD19, CABP4, ZDHHC5, MOGS, SCLY, U2AF2, ZNF829, ZNF620, MTPN, GEMIN6, AAMDC, AKT1, ZNF382, ACTN4, MYOF, SDF4, ELOCP33, PDE11A, ZNF396,
PKM, ZNF383, ACBD7, IGHD1-1, IGHD1-14, IGHD1-20, IGHD1-26, IGHD1-7, IGHD1OR15-1A, IGHD1OR15-1B, IGHD2-21, IGHD4-11, IGHD4-17, IGHD4-23, IGHD4-4, IGHD4OR15-4A, IGHD4OR15-4B, IGHD5-12, IGHD5-18, IGHD5-24, IGHD5-5, IGHD5OR15-5A, IGHD5OR15-5B, IGHD6-13, IGHD6-19,
IGHD6-25, IGHD6-6, IGHD7-27, IGHVIII-22-2, TRBD1, TRDD1, TRDD2, TRDD3, NMTRS-TGA3-1, ZNF70, TRIM60P10Y, CRIPTO3, DMC1, MFN2, MYO1C, ELOCP4, PPP3R1, NICN1, GRINA, IGHD3OR15-3A, IGHD3OR15-3B, INO80C, LASP1, TSPY21P, MTFMT,
ELOCP13, PCDHGA6, KRTAP5-14P, RAB1B, PLEKHM2, SLC52A1, TP53TG3E, CAPNS1, INGX, YWHAEP2, ADM2, BCAS4, ZNF419, MTND3P3, ZNF843, TSPY16P, IGHD2OR15-2A, IGHD2OR15-2B, UBE2Z, PCDH11Y, ABHD12B, ZNF766, EIF4G1, ZNF738, FOXL2NB,
SLC35E3, MPV17L, MOGAT3, BCL2L2, NOP9, SH3BP5L, GPR82, PRPF19, TERF1, P2RX5-TAX1BP3, KDM5C, ZNF814, APH1A, TERB1, SLC26A8, HDLBP, IQGAP1, SWSAP1, RNFT2, NMNAT1, ALG14, ELOCP9, INF2, CDY8P, ZNF726,
PLXNB2, GJC1, EHBP1L1, CHPF2, CHRNB4, TMEM259, SEC61A1, HINFP, RPS6KA4, PCDHB1, NKAP, TMC7, ABHD1, PTGR2, GNB1, CCDC150, SPIRE2, PLA2G4D, PRKCSH, RILPL1, LYRM4, UBE2Q2P2, ZBTB7B, ZBTB25, ACTN1,
CCDC27, ZNF90P3, ZNF90, SBF1, TLE5, SH2D3A, MTND3P20, PDZD7, PTGES3L, LRRC74B, CDC42BPB, PPP5D1P, DNAJC5, LCTL, CRPPA, CIC, FLII, CANT1, PLA2G4C, CEACAM22P, PPP6R1, PDE4C, TRIM72, CFAP74, IDO2,
ST6GALNAC2P1, DEPDC4, IHO1, HYKK, PRRC2A, SNRPN, ZNF835, ADAM15, ACOXL, TSSC2, OTUD6A, NOMO2, FER1L5, OLA1P2, LRRD1, ZNF273, ANKRD52, COX18, ZNF19, CAPN2, FLNA, DVL1, WDR73, CLSTN1, MANSC1

Transcription factor: ZSCAN2 (zinc finger and SCAN domain containing 2)
